Organism: Mus musculus
Source: Mouse Genome Informatics, Mammalian Phenotype annotations of single-gene genotypes

Genes whose perturbation gives this phenotype (22):
- Alpl (alkaline phosphatase, liver/bone/kidney): Alpl<tm1Jlm>/Alpl<tm1Jlm> PMID:9056646
- Atcay (ATCAY kinesin light chain interacting caytaxin): Atcay<ji>/Atcay<ji>
- Atg5 (autophagy related 5): Atg5<tm1Nmz>/Atg5<tm1Nmz> PMID:18701890
- Bcl11b (B cell leukemia/lymphoma 11B): Bcl11b<tm1Jpk>/Bcl11b<tm1Jpk> PMID:12717433
- Ccl21a (C-C motif chemokine ligand 21 (serine)): plt/plt PMID:15302902
- Ccr7 (C-C motif chemokine receptor 7): Ccr7<tm1Rfor>/Ccr7<tm1Rfor> PMID:15302902
- Coxfa4l3 (cytochrome c oxidase associated subunit FA4L3): AA467197<em1Nyam>/AA467197<em1Nyam> PMID:38296961
- Ets1 (Ets proto-oncogene 1, transcription factor): Ets1<tm1.1Dds>/Ets1<tm1.1Dds> PMID:17339335
- Fads2 (fatty acid desaturase 2): Fads2<tm1Mtna>/Fads2<tm1Mtna> PMID:19351970
- Foxp3 (forkhead box P3): Foxp3<sf>/Y PMID:2053595
- Hivep2 (human immunodeficiency virus type I enhancer binding protein 2): Hivep2<tm1Sis>/Hivep2<tm1Sis> PMID:11668343
- Ikzf1 (IKAROS family zinc finger 1): Ikzf1<tm1Kge>/Ikzf1<tm1Kge> PMID:7923373
- Jak3 (Janus kinase 3): Jak3<tm1Tks>/Jak3<tm1Tks> PMID:8777722
- Lrfn2 (leucine rich repeat and fibronectin type III domain containing 2): Lrfn2<Tg(CD2-Myb/en)5Kmw>/Lrfn2<Tg(CD2-Myb/en)5Kmw> PMID:7926766
- Ncaph2 (non-SMC condensin II complex, subunit H2): Ncaph2<nes>/Ncaph2<nes> PMID:17640884
- Prss16 (serine protease 16 (thymus)): Prss16<tm1.1Mal>/Prss16<tm1.1Mal> PMID:19283781
- Rfx5 (regulatory factor X, 5 (influences HLA class II expression)): Rfx5<tm1.1Ifo>/Rfx5<tm1.1Ifo> PMID:9491996
- t (t-complex): t<AE5>/t<AE5> PMID:1003081
- Tcra (T cell receptor alpha chain): Tcra<tm1Mjo>/Tcra<tm1Mjo> PMID:1604321
- Twist2 (twist basic helix-loop-helix transcription factor 2): Twist2<tm1(cre)Dor>/Twist2<tm1(cre)Dor> PMID:12553906
- Wwox (WW domain-containing oxidoreductase): Wwox<tm1.1Mald>/Wwox<tm1.1Mald> PMID:19936220
- Zfp36 (zinc finger protein 36): Zfp36<tm1Pjb>/Zfp36<tm1Pjb> PMID:8630730

Further genes annotated to more specific terms (32):
Abcc10, Abcc4, Abl1, Arid5b, Asl, Atm, Bmi1, Cd247, Cdk6, Csf1, Ctsl, Cux1, Dclre1c, Dnajc11, Fas, Foxn1, Gnas, Hr, Il2rg, Lama2, Lrrc8a, Pole4, Prkdc, Rps27l, Rrm2b,
Ryr2, Sgpl1, Socs1, Spta1, Tcf7, Trex1, Ttc7

Phenotype: abnormal thymus cortex morphology
any structural anomaly of the outer part of a thymus lobule that surrounds the medulla and is composed of closely packed lymphocytes
Identifier: MP:0002371
Parent terms: is a abnormal thymus lobule morphology
Child terms with annotated genes: absent thymus cortex (4); thymus cortex atrophy (7); small thymus cortex (21); enlarged thymus cortex (5)
